Organism: Homo sapiens
Source: Human Phenotype Ontology gene annotations

Genes with this phenotype in their diseases (9):
- PROC (protein C, inactivator of coagulation factors Va and VIIIa): thrombophilia due to protein C deficiency, autosomal dominant (OMIM:176860)
- F2 (coagulation factor II, thrombin): thrombophilia due to thrombin defect (OMIM:188050)
- SERPINC1 (serpin family C member 1): hereditary antithrombin deficiency (OMIM:613118); Hereditary thrombophilia due to congenital antithrombin deficiency (ORPHA:82, very rare)
- PROS1 (protein S): thrombophilia due to protein S deficiency, autosomal recessive (OMIM:614514); thrombophilia due to protein S deficiency, autosomal dominant (OMIM:612336)
- F8 (coagulation factor VIII): X-Linked Thrombophilia due to Factor VIII Defect (OMIM:301071, 1/1)
- PGM1 (phosphoglucomutase 1): PGM1-congenital disorder of glycosylation (OMIM:614921, 1/2)
- HABP2 (hyaluronan binding protein 2): thrombophilia due to thrombin defect (OMIM:188050)
- F13A1 (coagulation factor XIII A chain): thrombophilia due to thrombin defect (OMIM:188050)
- MTHFR (methylenetetrahydrofolate reductase): thrombophilia due to thrombin defect (OMIM:188050)

Phenotype: Cerebral venous thrombosis
Formation of a blood clot (thrombus) inside a cerebral vein, causing the obstruction of blood flow.
Identifier: HP:0005305
Synonyms: Blood clot in cerebral vein; Cerebral thrombosis; Cerebral vein thrombosis
Parent terms: is a Venous thrombosis
